Organism: Homo sapiens
Source: Enrichr library Orphanet Augmented 2021
Set type: genes associated with a disease
Resource: http://www.orphadata.org/

Genes (101):
SERPINA4 VTN SERPINA6 MLXIPL SLC2A2 APOE SLC22A7 PAH FGB CFHR2 HAO1 F10 GPX3 HPR KNG1 DAO CPN1 RARRES2 F2 C1S C6 AFM FGL1 ALB APOC3
SERPINA11 ANGPTL8 GJB1 ALDOB APOB F11 HAO2 SERPINA7 MAOB AGT TTR SGK2 SERPINF2 BHMT2 FGA TM4SF5 PON1 C8B GPD1 AOX1 ITIH2 CRP SERPINA3 C8A ITIH3
APOH MBL2 FETUB APCS TM4SF4 RBP4 TF LBP HPX SERPINC1 AMBP NR1H4 UGT2B4 F13B SMLR1 APOA1 UGT2B10 HABP2 APOA5 PCK1 ACOX2 RGN AHSG SERPINA5 F7
FGG CIDEC ADH1A GC C3 PON3 ABCG8 AADAC FABP1 F9 SLC17A2 UGT2A3 AGTR1 PLA2G12B SLC17A1 SLC22A3 SAA4 OTC TMEM37 SELENOP IGFBP1 NR0B2 SEC16B APOC1 ACSM5
PRODH2

Gene list: Progressive retinal dystrophy due to retinol transport defect ORPHA:352718
